# MTX versus HD genes

Organism: Homo sapiens
Source: Enrichr library Enrichr Users Contributed Lists 2020
Set type: gene lists contributed by users
Resource: https://maayanlab.cloud/Enrichr

Up-regulated or higher (187):
RGS20, MAP9, REEP1, SOCS2, PRG2, L1CAM, HBA2, GCNT4, OLFML3, FPGT-TNNI3K, CHST3, F8A1, ANGPTL4, DDI2, CXCL6, CXCL5, COLEC12, FAM220BP, CCL2, ANKEF1, LARGE1, SDC1, CCL3L3, IGHG3, SERPINB2,
CTSG, UTS2, OR2A1, GJA5, MT1X, MMP10, FOLR2, TREM1, IL36B, TNIP3, CXCL1, IFI27L2, GAL, STON2, IGFBP2, CYP4F11, EDN1, SCG5, PLEKHA7, DLC1, KALRN, DMD, RTN4RL2, GFRA2, TRIM72,
FAM124A, F8A3, NCF1, LRG1, IL7R, HBA1, PCDHGB2, FAM220A, TGFA, ASAH2, SIGLEC1, HBD, CCL3L1, CORO2B, CAMP, BMI1, SNX7, SIGLECL1, MT2A, GSTM1, LURAP1, TRNP1, SYT6, COL22A1, F13A1,
IFI27L1, ZNF683, RSAD2, DPYSL3, HLA-DRB5, IL1A, STAC2, HLA-DRB4, IGHG2, CD300E, DNAH10, GCNT3, CYP4F12, PLXNA2, RETN, CHMP4C, INHBA, ALOX5AP, ID1, ARHGEF5, HMCN1, CREG2, SLC25A48, ZEB1, TRIM54,
GATA3, CISH, NES, ADAMTS14, TTC9, CLMP, PRTN3, SH3RF2, MYLK, CD226, ADD2, CXCL2, NCF1B, RAB3C, CCL23, CCL15, PERP, HBB, CCL3, PCDH1, ITGB3, PODXL, MCEMP1, RGS16, TMEM114,
DMBX1, HECW2, IFI27, CXCL3, IGHG1, COL5A3, CDON, PLAAT3, SLC9A2, TMEM236, NCAM1, KLHL30, HLA-DQA1, STAC, CCL18, TRIM2, ITGBL1, NKG7, TPBGL, C1S, ADAMTS8, COMMD3-BMI1, MMP1, PCDH9, OR2A42,
LIMCH1, WFDC21P, ALK, FERMT1, CCNA1, CYP4F2, FHL1, TKTL1, IGHG4, DUSP5, PARAL1, HLA-DRB3, OCSTAMP, FOLR3, FHL2, F8A2, GSTM5, ELAVL4, CA12, SLC30A3, NCF1C, CCL7, SYNC, FFAR2, HLA-DQA2,
CHDH, SIGLEC24P, KIF21A, HLA-DRB1, INSYN2A, PCDHGA12, CCL8, VTN, PTPRF, TNNI3K, ADAMTSL5, IL3RA
